# myosin filament organization

Organism: Drosophila melanogaster
Source: Gene Ontology annotations
Aspect: biological process
Evidence codes: IEA electronic annotation; IMP mutant phenotype

A process that is carried out at the cellular level which results in the assembly, arrangement of constituent parts, or disassembly of a filament composed of myosin molecules.

Genes annotated directly (2):
- Mhc (Myosin heavy chain): involved in, IMP PMID:22496423; IEA
- zip (zipper): involved in, IEA

Further genes annotated to more specific terms (5):
Ack Ack-like fln sqh unc-45

Identifier: GO:0031033
Synonyms: myosin filament organisation
Parent terms: is a actin cytoskeleton organization; is a supramolecular fiber organization
Child terms with annotated genes: myosin filament assembly (6); myosin II filament organization (2)
